Organism: Pseudomonas aeruginosa PAO1
Source: Gene Ontology annotations
Aspect: molecular function
Evidence codes: IBA biological aspect of ancestor; IEA electronic annotation

Genes annotated directly (1):
- ppa (inorganic pyrophosphatase): enables, IEA; IBA

GO term: inorganic diphosphate phosphatase activity
Catalysis of the reaction: diphosphate + H2O = H+ + 2 phosphate.
Identifier: GO:0004427
Synonyms: inorganic diphosphatase activity
Parent terms: is a pyrophosphatase activity
